Organism: Homo sapiens
Source: DisGeNET, all sources
Class: Disease or Syndrome

Score 0.1 to 0.3 (43):
SERPINE1, ACE, AGTR1, AGTR2, MMP9, APOE, COL3A1, IL1B, MMP1, PPARG, RGS2, SPP1, RNLS, PLEKHA7, APOL1, NPHS1, CLCN5, AGT, DLST, FAH, FH, ITGB4, MAX, MDH2, MUC1,
PLEC, RET, SDHA, SDHB, SDHC, SDHD, TGFB1, VHL, LAGE3, SLC25A11, ELP1, KIF1B, COQ2, TPRKB, SDHAF2, OSGEP, TMEM127, TP53RK

Score below 0.1, mostly text-mined (178):
REN, FN1, VEGFA, CCN2, EDN1, MYH9, RAC1, CCL2, TRPC6, ACTB, ALB, NPHS2, GH1, MPV17, CD2AP, NLRP3, MTOR, HIF1A, SMAD3, MMP2, ATP6AP2, MMRN1, ACTN4, ADM, CD44,
DES, KDR, LCN2, LOXL2, PRKCA, PRKCB, MAPK3, SLC2A1, SLC5A2, TNF, WT1, NRP1, VNN1, ACE2, IGAN1, PRRT2, CCR2, ACLY, AKT2, ANGPT2, APOA2, APOB, APOC1, BCL2, BMP6,
BMP7, C3, VPS51, CASP9, CCNG2, SCARB2, ENTPD1, CD40LG, CDKN1B, CDKN1C, CDKN2A, CLU, COL1A2, COL4A5, CRK, CRY1, MAPK14, VCAN, DDIT3, DLX5, EDA, ENG, ENPEP, F2RL1, FASN,
GJA1, GNA12, GPX1, HDAC1, HDAC2, HGF, TNC, ICAM1, IGFBP1, IGHA1, IL4, IL6, IL17A, IL18, KLK1, LCAT, LEPR, LMX1B, SMAD7, MBL2, MCM3, MEFV, MMP7, MMP13, MPO,
MYOC, NAGLU, NOS2, NOTCH1, CCN3, OLR1, SERPINB2, PHB1, PLG, PODXL, MAPK1, PTGS2, RAP1B, RARA, ROS1, S100A4, S100A8, SALL1, SCN7A, CXCL12, ST3GAL4, SOD2, SOS1, STAT6, ABCC8,
TAGLN, TBX1, TBX3, TGFBR1, TJP1, VAV2, VIM, YY1, CXCR4, AIMP2, VAMP8, NR1I2, COPB2, CD163, KL, GRAP2, RAPGEF2, HDAC9, RAPGEF5, MAGI2, CIB2, CIB1, AHSA1, TNFSF13B, OGA,
SIX2, SIRT1, RNF19A, POLDIP2, HAVCR1, ANGPTL3, MAT2B, DROSHA, ATL1, MLXIPL, ISYNA1, NBAS, SLC52A1, HHIP, NOX5, LPAL2, ABCC11, IL33, TXNRD3, MIR137, MIR181A2, MIR192, MIR205, MIR206, MIR29C,
MIR544A, POTEF, PGR-AS1

Disease: Glomerulosclerosis (disorder)
UMLS: C0178664
